GO term: protein-lysine 6-oxidase activity
Species: Gallus gallus
Database: Gene Ontology annotations
Description: Catalysis of the reaction: L-lysyl-[protein] + O2 + H2O = (S)-2-amino-6-oxohexanoyl-[protein] + H2O2 + NH4+.
Identifier: GO:0004720
Parent terms: is a oxidoreductase activity, acting on the CH-NH2 group of donors, oxygen as acceptor; is a catalytic activity, acting on a protein
Aspect: molecular function
Evidence codes: EXP inferred from experiment; IBA biological aspect of ancestor; IEA electronic annotation; ISS sequence or structural similarity

Genes annotated directly (5):
- LOX (lysyl oxidase): enables, EXP PMID:1360009; IEA; IBA; ISS
- LOXL2 (lysyl oxidase like 2): enables, IEA; IBA; ISS
- LOXL3 (lysyl oxidase like 3): enables, IEA
- LOXL4 (lysyl oxidase like 4): enables, IEA; IBA
- LOXL1 (lysyl oxidase like 1): enables, IEA

Genes annotated directly: enables, IBA (5):
A0A8V0X2V5, A0A8V1A7P6, LOC101751752, SCARI80, SCARI82
